# GOBP_COLUMNAR_CUBOIDAL_EPITHELIAL_CELL_MATURATION

Organism: Mus musculus
Source: MSigDB 2026.2.Mm, GO biological process

columnar/cuboidal epithelial cell maturation

Members (5):
Hif1a Gpat4 Tmigd1 Tgfb1 Hoxa5

Exact source: GO:0002069
